PTPN7 (Homo sapiens): relations recorded in MSigDB transcription factor motif sets

PTPN7 has its expression controlled by EGR1; EGR2; EGR3; EGR4; ETS2; HNF1A; LEF1; MAF; MAZ; RUNX1; SMAD3 [PMID 28092676]; SPI1; TCF12; TFAP4.